Organism: Homo sapiens
Source: Gene Ontology annotations
Aspect: biological process
Evidence codes: IDA direct assay; IEA electronic annotation

Genes annotated directly (2):
- JAK2 (Janus kinase 2): involved in, IDA PMID:7528775
- NFKBIZ (NFKB inhibitor zeta): involved in, IEA

Further genes annotated to more specific terms (10):
STAT4 TYK2 PLCB1 SIRPA IL12B IL12RB1 CD47 P4HB IL12RB2 IL12A

GO term: response to interleukin-12
Any process that results in a change in state or activity of a cell or an organism (in terms of movement, secretion, enzyme production, gene expression, etc.) as a result of an interleukin-12 stimulus.
Identifier: GO:0070671
Synonyms: response to IL-12
Parent terms: is a response to cytokine
Child terms with annotated genes: cellular response to interleukin-12 (11)
